# pro-inflammatory cytokine mediated pathway

Organism: Rattus norvegicus
Source: Rat Genome Database Pathway Ontology annotations
Evidence codes: IDA direct assay

An early response of the innate immunity is the secretion of cytokines critical for the acute inflammatory response. The major pro-inflammatory cytokines are tumor necrosis factor alpha and the interleukins 1 and 6.

Genes annotated directly (7):
- Hmgb1 (high mobility group box 1): IDA PMID:29091898
- Icam1 (intercellular adhesion molecule 1): IDA PMID:29091898
- Il1b (interleukin 1 beta): IDA PMID:29091898
- Il6 (interleukin 6): IDA PMID:29091898
- Nfkb1 (nuclear factor kappa B subunit 1): IDA PMID:29091898
- Ptgs2 (prostaglandin-endoperoxide synthase 2): IDA PMID:29091898
- Tnf (tumor necrosis factor): IDA PMID:29091898

Further genes annotated to more specific terms (123):
Tnfsf11, Map3k1, Gab2, Socs3, Il1r2, Txn1, Hsp90b1, Cebpd, Cav1, Map2k6, Nlrp3, Sigirr, Map2k7, Prkci, Ube2n, Myc, Map4k5, Peli3, Sos2, Myd88, Irak1, Map2k4, Tyk2, Map3k3, Irf1,
Map3k5, Traf2, Rela, Irak2, Jun, Tollip, Mapk11, Birc3, Fos, Il1rn, Gab1, Grb2, Pik3ca, Traf6, Prkcz, Mcl1, Tnfaip3, Casp1, Cebpb, Fadd, Tnfrsf1a, Nrk, Il1r1, Pias3, Tab3,
Map4k3, Ptpn11, Junb, Foxo1, Rac1, Cyld, Aim2, Bag4, Rack1, Peli2, Tab2, Jak2, Il6st, Sos1, Akt1, A2m, Ikbkg, Rnf31, Timp1, Stat1, Irak3, Itch, Il1a, Tax1bp1, Fgg,
Peli1, Pik3r1, Madd, Tab1, Mapk8, Crp, Sqstm1, Pias1, Adam17, Traf5, Map4k2, Mapk14, Map4k4, Map3k7, Traf1, Vav1, Erc1, Stat3, Tnik, Casp8, Il1rap, Chuk, Ticam2, Jak1, Mitf,
Rnf11, Tnfrsf1b, Irak4, Sharpin, Smpd2, Il6r, Pycard, Ikbkb, Ripk1, Birc2, Tradd, Rffl, Adam10, Lmo4, Hck, Smpd1, Lbp, Prkcd, Map2k3, Nsmaf, Nlrp1a, Rbck1, Ube2v1

Identifier: PW:0000926
Parent terms: is a inflammatory response pathway
Child terms with annotated genes: tumor necrosis factor mediated signaling pathway (54); interleukin-6 signaling pathway (48); interleukin-1 signaling pathway (44)
